Organism: Homo sapiens
Source: miEAA, NPInter mature

microRNAs (13):
hsa-miR-130a-3p, hsa-miR-130b-3p, hsa-miR-135a-5p, hsa-miR-135b-3p, hsa-miR-155-3p, hsa-miR-301a-3p, hsa-miR-301b-3p, hsa-miR-33a-3p, hsa-miR-3666, hsa-miR-382-3p, hsa-miR-4295, hsa-miR-454-3p, hsa-miR-505-3p

microRNA set: CNIH1
